Organism: Arabidopsis thaliana
Source: Gene Ontology annotations
Aspect: biological process
Further genes annotated only to more specific terms: 399
Evidence codes: IEA electronic annotation

Genes annotated directly: involved in, IEA (4):
AT1G73740, AT3G06440, GFAT, GALT1

GO term: carbohydrate derivative biosynthetic process
The chemical reactions and pathways resulting in the formation of carbohydrate derivative.
Identifier: GO:1901137
Synonyms: carbohydrate derivative anabolism; carbohydrate derivative biosynthesis; carbohydrate derivative formation; carbohydrate derivative synthesis
Parent terms: is a biosynthetic process; is a carbohydrate derivative metabolic process
Child terms with annotated genes: aminoglycan biosynthetic process (4); dolichol-linked oligosaccharide biosynthetic process (16); glycoprotein biosynthetic process (134); nucleotide-sugar biosynthetic process (42); glycolipid biosynthetic process (54); amylopectin biosynthetic process (8); Lewis a epitope biosynthetic process (2); glyceraldehyde-3-phosphate biosynthetic process (2); glycerol-3-phosphate biosynthetic process (2); amino sugar biosynthetic process (8); deoxyribose phosphate biosynthetic process (8); ribose phosphate biosynthetic process (105); lipooligosaccharide biosynthetic process (10); glycosyl compound biosynthetic process (59)
